Organism: Homo sapiens
Source: Harmonizome dataset COMPARTMENTS Text-mining Protein Localization Evidence Scores
Set type: cellular component
Association: protein-cellular component associations from automated text-mining of biomedical literature
Measurement: association by text-mining

Genes (82):
ERCC4, ERCC1, XPC, MUS81, ERCC5, PRPH, SLX4, XPA, RAD23B, SHOC1, DCLRE1A, CETN2, FEN1, FAN1, MSH3, RAD52, EME2, TDP1, ALKBH3, TAF12, DDB1, ERCC2, FANCD2, ALKBH1, XRCC3,
RPA4, OGG1, RAD51, EME1, ASCC3, FAAP24, MSH2, GEN1, KNTC1, DTYMK, NEFM, TDG, RMI1, XRCC2, CCNH, TERF2, PHGDH, TOP1, GCLM, S100B, RAD50, KLF1, FANCI, SOX2, ATR,
MPG, FANCM, REV1, DUT, MRE11, POLL, MEA1, UBE2N, STN1, RRM1, TOPBP1, EXO1, GATA2, CDK7, NOTCH2NLA, RPA2, NOTCH2, GADD45A, LIG1, SMARCA2, SMARCA4, GCLC, HMOX1, SMUG1, ATP11A,
EEF2, IL3, CP, HMGB1, UNG, H2AX, TOP3A

Gene list: nucleotide-excision repair complex
Any complex formed of proteins that act in nucleotide-excision repair. (Gene Ontology, GO_0000109)
